Relations of Homo sapiens RAF1 in curated interaction databases, through Pathway Commons (part 2 of 3)

RAF1 interacts with H2AZ1 (IntAct) [PMID 21536655]; HABP4 (BioGRID) [PMID 36244648]; HACD3 (BioGRID) [PMID 36244648]; HADHA (IntAct/BioGRID) [PMID 36244648, 37045861]; HADHB (BioGRID) [PMID 36244648]; HAGH (BioGRID) [PMID 36244648]; HAL (BioGRID) [PMID 36244648]; HARS1 (BioGRID) [PMID 36244648]; HARS2 (BioGRID) [PMID 36244648]; HAX1 (IntAct/BioGRID) [PMID 32707033, 32877691, 36244648]; HBA1 (BioGRID) [PMID 36244648]; HBA2 (BioGRID) [PMID 36244648]; HCFC1 (BioGRID) [PMID 36244648]; HDAC1 (IntAct/BioGRID) [PMID 34709266, 37045861]; HDAC2 (IntAct/BioGRID) [PMID 36244648, 37045861]; HDLBP (IntAct/BioGRID) [PMID 36244648, 37045861]; HELZ2 (BioGRID) [PMID 36244648]; HERC1 (BioGRID) [PMID 30140388]; HERC2 (BioGRID) [PMID 25476789, 36244648]; HEXIM2 (BioGRID) [PMID 36244648]; HGF (BioGRID) [PMID 28205554]; HIPK4 (BioGRID) [PMID 23602568]; HLA-A (IntAct/BioGRID) [PMID 32707033]; HLA-C (BioGRID) [PMID 36244648]; HLA-DOA (IntAct) [PMID 19444311].
RAF1 interacts with HM13 (BioGRID) [PMID 36244648]; HMGA1 (BioGRID) [PMID 36244648]; HMGN1 (BioGRID) [PMID 36244648]; HMGN2 (BioGRID) [PMID 36244648]; HMMR (BioGRID) [PMID 36244648]; HNRNPA2B1 (BioGRID) [PMID 36244648]; HNRNPC (BioGRID) [PMID 36244648]; HOXB8 (BIND) [PMID 12620389]; HOXC9 (IntAct) [PMID 37045861]; HP1BP3 (BioGRID) [PMID 36244648]; HPX (IntAct/BioGRID) [PMID 31980649]; HRAS (BIND/IntAct/DIP/BioGRID/HPRD) [PMID 7523381, 7862125, 7969158, 8332187, 8332195, 8530446 and 49 more]; HSD17B12 (IntAct/BioGRID) [PMID 31980649, 32707033]; HSP90AA1 (BIND/IntAct/BioGRID/HPRD) [PMID 8408024, 8962087, 15618521, 16093354, 16330544, 16335536 and 16 more]; HSP90AB1 (IntAct/BioGRID) [PMID 16330544, 17979178, 22939624, 31980649, 32707033, 34017080 and 3 more]; HSP90AB2P (IntAct/BioGRID) [PMID 31980649]; HSP90AB3P (IntAct/BioGRID) [PMID 31980649, 37045861]; HSPA14 (BioGRID) [PMID 36244648]; HSPA1A (BioGRID) [PMID 31980649]; HSPA1B (BioGRID) [PMID 31980649]; HSPA4 (BioGRID/HPRD) [PMID 16093354, 16322212, 28146421]; HSPA5 (IntAct/BioGRID) [PMID 18064632]; HSPA6 (IntAct/BioGRID) [PMID 31980649, 37045861]; HSPA7 (BioGRID) [PMID 31980649]; HSPA8 (IntAct/BioGRID) [PMID 16093354, 20039095, 31980649].
RAF1 interacts with HSPA9 (BioGRID) [PMID 36244648]; HSPB1 (IntAct/BioGRID) [PMID 31980649, 36244648]; HSPD1 (IntAct/BioGRID) [PMID 15618521, 18064632]; HSPE1-MOB4 (BioGRID) [PMID 36244648]; HSPH1 (BioGRID) [PMID 36244648]; HUWE1 (BioGRID) [PMID 25022756]; IARS2 (IntAct/BioGRID) [PMID 31980649]; IBTK (BioGRID) [PMID 36244648]; ICAM1 (BioGRID) [PMID 36244648]; IGF2BP1 (BioGRID) [PMID 36244648]; IGF2BP2 (BioGRID) [PMID 36244648]; IGF2BP3 (BioGRID) [PMID 36244648]; IKBIP (BioGRID) [PMID 36244648]; IL2RB (HPRD) [PMID 1639773]; ILF2 (BioGRID) [PMID 36244648]; ILF3 (BioGRID) [PMID 36244648]; ILK (IntAct/BioGRID) [PMID 23455922, 25852190, 26496610]; IMPDH1 (BioGRID) [PMID 36244648]; IMPDH2 (IntAct) [PMID 37045861]; INO80C (BioGRID) [PMID 36244648]; INO80E (BioGRID) [PMID 36244648]; INSR (HPRD) [PMID 11409918]; INTS10 (IntAct/HPRD) [PMID 12620389]; INTS11 (BioGRID) [PMID 36244648]; IPO7 (IntAct/BioGRID) [PMID 36244648, 37045861].
RAF1 interacts with IPO9 (BioGRID) [PMID 36244648]; IQCB1 (IntAct/BioGRID) [PMID 27173435]; IQGAP1 (BioGRID) [PMID 36244648]; IQGAP2 (BioGRID) [PMID 36244648]; IQSEC1 (BioGRID) [PMID 36244648]; IREB2 (BioGRID) [PMID 36244648]; IRF7 (IntAct/BioGRID) [PMID 30833792]; IRS4 (IntAct/BioGRID) [PMID 25036637]; ISG20L2 (BioGRID) [PMID 36244648]; ISOC1 (BioGRID) [PMID 36244648]; ITCH (BioGRID) [PMID 31015455]; ITGAV (BioGRID) [PMID 36244648]; ITGB1 (BioGRID) [PMID 36244648]; ITIH2 (BioGRID) [PMID 36244648]; ITIH3 (BioGRID) [PMID 36244648]; ITPA (BioGRID) [PMID 36244648]; ITPK1 (IntAct) [PMID 37045861]; JAK1 (BioGRID/HPRD) [PMID 9446616]; JAK2 (BioGRID/HPRD) [PMID 8876196]; KANSL3 (BioGRID) [PMID 36244648]; KARS1 (BioGRID) [PMID 36244648]; KBTBD4 (BioGRID) [PMID 35379950]; KBTBD8 (BioGRID) [PMID 36244648]; KDM1A (BioGRID) [PMID 34709266]; KDM5A (BioGRID) [PMID 36244648].
RAF1 interacts with KEAP1 (IntAct/BioGRID) [PMID 28205554, 31980649, 36244648]; KHDRBS3 (BioGRID) [PMID 36244648]; KHSRP (BioGRID) [PMID 36244648]; KIAA1549 (BioGRID) [PMID 11325826, 18332145, 20212043, 22605333, 23153539, 28514442 and 6 more]; KIF20A (BioGRID) [PMID 31586073]; KLF16 (BioGRID) [PMID 36244648]; KLHL12 (BioGRID) [PMID 36244648]; KNOP1 (BioGRID) [PMID 36244648]; KNSTRN (BioGRID) [PMID 36244648]; KPNA3 (BioGRID) [PMID 36244648]; KPNA4 (IntAct) [PMID 37045861]; KPNB1 (IntAct) [PMID 37045861]; KRAS (IntAct/DIP/BioGRID/HPRD) [PMID 8307946, 9446616, 9564038, 10783161, 10882715, 10958680 and 16 more]; KRI1 (BioGRID) [PMID 36244648]; KRR1 (BioGRID) [PMID 36244648]; KRT1 (BioGRID) [PMID 36244648]; KRT18 (IntAct/HPRD) [PMID 15314064]; KRT19 (IntAct) [PMID 15314064]; KRT35 (BioGRID) [PMID 36244648]; KRT6A (BioGRID) [PMID 36244648]; KRT77 (BioGRID) [PMID 36244648]; KRT8 (HPRD) [PMID 15314064]; KSR1 (IntAct/DIP/BioGRID/HPRD) [PMID 11741534, 15520859, 24929361, 37045861]; KSR2 (HPRD) [PMID 12975377]; KTN1 (IntAct/BioGRID) [PMID 36244648, 37045861].
RAF1 interacts with LACTB (BioGRID) [PMID 36244648]; LAD1 (BioGRID) [PMID 36244648]; LAMC1 (BioGRID) [PMID 36244648]; LAMP1 (BioGRID) [PMID 36244648]; LAMP2 (BioGRID) [PMID 36244648]; LAMTOR1 (BioGRID) [PMID 34079125]; LARP1 (BioGRID) [PMID 36244648]; LARP1B (BioGRID) [PMID 36244648]; LARP4 (IntAct/BioGRID) [PMID 36244648, 37045861]; LARP4B (BioGRID) [PMID 36244648]; LARP7 (BioGRID) [PMID 36244648]; LARS1 (IntAct) [PMID 37045861]; LAS1L (IntAct/BioGRID) [PMID 27173435, 36244648]; LASP1 (BioGRID) [PMID 36244648]; LATS1 (BioGRID) [PMID 17889669]; LATS2 (BioGRID) [PMID 28205554]; LBHD1 (BioGRID) [PMID 36244648]; LBR (BioGRID) [PMID 36244648]; LCK (BioGRID/HPRD) [PMID 8939988]; LDHA (BioGRID) [PMID 36244648]; LDHB (BioGRID) [PMID 34017080]; LENG8 (BioGRID) [PMID 36244648]; LGALS3BP (BioGRID) [PMID 36244648]; LGALS8 (BioGRID) [PMID 36244648]; LIMCH1 (BioGRID) [PMID 36244648].
RAF1 interacts with LIN28B (BioGRID) [PMID 36244648]; LLPH (BioGRID) [PMID 36244648]; LMAN1 (BioGRID) [PMID 34079125]; LMNB1 (BioGRID) [PMID 36244648]; LMO7 (BioGRID) [PMID 36244648]; LONP1 (IntAct/BioGRID) [PMID 32707033]; LOX (BioGRID) [PMID 22438909, 36244648]; LRPAP1 (BioGRID) [PMID 10783161]; LRRC40 (BioGRID) [PMID 36244648]; LRRC47 (BioGRID) [PMID 36244648]; LRRC59 (IntAct/BioGRID) [PMID 32707033, 36244648, 37045861]; LRRC8A (BioGRID) [PMID 36244648]; LRRFIP1 (BioGRID) [PMID 36244648]; LRRFIP2 (BioGRID) [PMID 36244648]; LSG1 (BioGRID) [PMID 36244648]; LSM12 (BioGRID) [PMID 36244648]; LSM14A (BioGRID) [PMID 36244648]; LSM14B (BioGRID) [PMID 36244648]; LTK (BioGRID/HPRD) [PMID 8084603]; LTV1 (BioGRID) [PMID 36244648]; LUC7L (BioGRID) [PMID 36244648]; LUC7L2 (BioGRID) [PMID 36244648]; LUC7L3 (BioGRID) [PMID 36244648]; LUZP1 (BioGRID) [PMID 36244648]; LYAR (IntAct/BioGRID) [PMID 36244648, 37045861].
RAF1 interacts with LYZ (BioGRID) [PMID 36244648]; LZTR1 (BioGRID) [PMID 30368668, 30442766]; LZTS2 (BioGRID) [PMID 36244648]; MACROH2A1 (BioGRID) [PMID 36244648]; MAD2L1 (IntAct/BioGRID) [PMID 26496610]; MAEA (BioGRID) [PMID 30795516]; MAGED1 (IntAct) [PMID 37045861]; MAGED2 (BioGRID) [PMID 36244648]; MAGOHB (BioGRID) [PMID 36244648]; MAGT1 (BioGRID) [PMID 36244648]; MAJIN (BioGRID) [PMID 36244648]; MAK16 (BioGRID) [PMID 36244648]; MAN2A2 (BioGRID) [PMID 36244648]; MAP1A (IntAct) [PMID 35044719]; MAP2K1 (BIND/IntAct/DIP/BioGRID/HPRD) [PMID 1326789, 7527398, 8413257, 8621729, 9311917, 9677429 and 28 more]; MAP2K2 (BIND/IntAct/BioGRID/HPRD) [PMID 9671314, 9808624, 11909642, 14724641, 16364241, 19058874 and 5 more]; MAP2K3 (BioGRID) [PMID 28205554]; MAP2K5 (BioGRID) [PMID 28205554]; MAP2K6 (BioGRID) [PMID 28205554]; MAP3K1 (BIND/BioGRID/HPRD) [PMID 10969079, 36244648]; MAP3K20 (BioGRID) [PMID 36244648]; MAP3K5 (BioGRID/HPRD) [PMID 11427728, 28205554]; MAP4 (BioGRID) [PMID 36244648]; MAP7D1 (BioGRID) [PMID 36244648]; MAPK1 (BIND/BioGRID/HPRD) [PMID 10958680, 11226259, 11409918, 15664191, 16093354, 17097642 and 2 more].
RAF1 interacts with MAPK3 (BioGRID/HPRD) [PMID 9446616, 11409918, 19058874]; MAPK6 (IntAct/BioGRID) [PMID 26972000]; MAPK7 (BioGRID/HPRD) [PMID 10531364]; MAPK8 (IntAct/BioGRID) [PMID 21988832]; MAPK8IP3 (BioGRID/HPRD) [PMID 10523642, 11044439]; MARCKS (BioGRID) [PMID 36244648]; MARCKSL1 (BioGRID) [PMID 36244648]; MARF1 (BioGRID) [PMID 36244648]; MARK2 (BioGRID) [PMID 36244648]; MARK3 (BioGRID) [PMID 36244648]; MARS1 (IntAct) [PMID 37045861]; MATR3 (BioGRID) [PMID 36244648]; MAZ (BioGRID) [PMID 36244648]; MBD2 (BioGRID) [PMID 36244648]; MBD3 (BioGRID) [PMID 36244648]; MBNL3 (BioGRID) [PMID 36244648]; MBP (BioGRID) [PMID 15886202]; MCAT (BioGRID) [PMID 36244648]; MCM3 (IntAct/BioGRID) [PMID 32707033]; MCM3AP (BioGRID) [PMID 36244648]; MCM5 (IntAct/BioGRID) [PMID 32707033]; MCRIP2 (BioGRID) [PMID 36244648]; MCTS2 (BioGRID) [PMID 36244648]; MDH2 (BioGRID) [PMID 36244648]; MDK (BioGRID) [PMID 36244648].
RAF1 interacts with MEAF6 (BioGRID) [PMID 36244648]; MECP2 (BioGRID) [PMID 36244648]; MED1 (IntAct/BioGRID) [PMID 36244648, 37045861]; MED14 (IntAct) [PMID 37045861]; MED15 (IntAct) [PMID 37045861]; MED16 (IntAct) [PMID 37045861]; MED18 (BioGRID) [PMID 36244648]; MED19 (BioGRID) [PMID 36244648]; MED20 (IntAct/BioGRID) [PMID 36244648, 37045861]; MED23 (IntAct) [PMID 37045861]; MED24 (IntAct) [PMID 37045861]; MED27 (BioGRID) [PMID 36244648]; MED31 (BioGRID) [PMID 36244648]; MED4 (BioGRID) [PMID 36244648]; MET (BioGRID) [PMID 28205554]; METAP2 (BioGRID) [PMID 36244648]; METTL13 (BioGRID) [PMID 36244648]; METTL17 (BioGRID) [PMID 36244648]; MEX3C (BioGRID) [PMID 36244648]; MFAP1 (BioGRID) [PMID 36244648]; MGME1 (BioGRID) [PMID 36244648]; MGST1 (IntAct/BioGRID) [PMID 31980649, 36244648]; MGST2 (BioGRID) [PMID 36244648]; MIDEAS (BioGRID) [PMID 36244648]; MIEF1 (BioGRID) [PMID 36244648].
RAF1 interacts with MKI67 (BioGRID) [PMID 36244648]; MLF1 (IntAct) [PMID 25036637]; MLF2 (IntAct) [PMID 25036637, 37045861]; MMS19 (BioGRID) [PMID 22678362]; MOGS (BioGRID) [PMID 36244648]; MON2 (IntAct/BioGRID) [PMID 32707033]; MORC2 (BioGRID) [PMID 36244648]; MOV10 (BioGRID) [PMID 22658674, 36244648]; MPDU1 (BioGRID) [PMID 36244648]; MPLKIP (BioGRID) [PMID 36244648]; MPRIP (BioGRID) [PMID 36244648]; MRAS (IntAct/DIP/BioGRID/HPRD) [PMID 10498616, 20080631, 25022756]; MRC2 (IntAct/BioGRID) [PMID 25640309]; MRE11 (BioGRID) [PMID 36244648]; MRGBP (BioGRID) [PMID 36244648]; MRM1 (BioGRID) [PMID 36244648]; MRM3 (BioGRID) [PMID 36244648]; MRPL32 (BioGRID) [PMID 36244648]; MRPL43 (BioGRID) [PMID 36244648]; MRPL55 (BioGRID) [PMID 36244648]; MRPL58 (BioGRID) [PMID 36244648]; MRPS10 (BioGRID) [PMID 36244648]; MRPS12 (BioGRID) [PMID 36244648]; MRPS18B (BioGRID) [PMID 36244648]; MRPS2 (BioGRID) [PMID 36244648].
RAF1 interacts with MRPS27 (BioGRID) [PMID 36244648]; MRPS28 (BioGRID) [PMID 36244648]; MRPS33 (BioGRID) [PMID 36244648]; MRRF (BioGRID) [PMID 36244648]; MRTO4 (IntAct/BioGRID) [PMID 36244648, 37045861]; MSH2 (IntAct/BioGRID) [PMID 27173435, 31980649]; MSI1 (BioGRID) [PMID 36244648]; MSI2 (BioGRID) [PMID 36244648]; MSL1 (BioGRID) [PMID 36244648]; MT-CO2 (BioGRID) [PMID 36244648]; MTA1 (IntAct/BioGRID) [PMID 32707033]; MTA2 (BioGRID) [PMID 36244648]; MTCL2 (BioGRID) [PMID 36244648]; MTDH (BioGRID) [PMID 36244648]; MTERF3 (IntAct) [PMID 37045861]; MTFMT (BioGRID) [PMID 36244648]; MTHFD1 (IntAct/BioGRID) [PMID 32707033]; MTMR3 (IntAct) [PMID 37045861]; MTMR4 (IntAct) [PMID 37045861]; MTPAP (BioGRID) [PMID 36244648]; MTR (IntAct/BioGRID) [PMID 32707033]; MUC5AC (BioGRID) [PMID 36244648]; MX2 (BioGRID) [PMID 36244648]; MYADM (BioGRID) [PMID 36244648]; MYBBP1A (BioGRID) [PMID 36244648].
RAF1 interacts with MYBPC1 (BioGRID) [PMID 16364241]; MYC (IntAct/BioGRID/HPRD) [PMID 9315742, 17314511, 28205554]; MYH10 (BioGRID) [PMID 36244648]; MYH11 (BioGRID) [PMID 36244648]; MYH13 (BioGRID) [PMID 36244648]; MYH14 (BioGRID) [PMID 36244648]; MYH9 (BioGRID) [PMID 36244648]; MYL12A (BioGRID) [PMID 36244648]; MYL6 (BioGRID) [PMID 36244648]; MYL6B (BioGRID) [PMID 36244648]; MYO1B (BioGRID) [PMID 36244648]; MYO1E (BioGRID) [PMID 36244648]; MYO6 (BioGRID) [PMID 36244648]; MYO9A (IntAct/BioGRID) [PMID 32707033]; NAA40 (BioGRID) [PMID 36244648]; NACA (BioGRID) [PMID 36244648]; NAF1 (BioGRID) [PMID 36244648]; NAMPT (BioGRID) [PMID 36244648]; NANOG (BioGRID) [PMID 30595535]; NAP1L1 (IntAct/BioGRID) [PMID 36244648, 37045861]; NAPA (BioGRID) [PMID 36244648]; NARS1 (BioGRID) [PMID 36244648]; NAT10 (BioGRID) [PMID 36244648]; NCAPG2 (IntAct/BioGRID) [PMID 27173435]; NCBP1 (BioGRID) [PMID 36244648].
RAF1 interacts with NCBP2 (BioGRID) [PMID 36244648]; NCBP3 (BioGRID) [PMID 36244648]; NCL (BioGRID) [PMID 36244648]; NCLN (IntAct/BioGRID) [PMID 31980649]; NDUFA10 (BioGRID) [PMID 36244648]; NDUFA4 (BioGRID) [PMID 36244648]; NDUFA9 (IntAct/BioGRID) [PMID 32707033]; NDUFAF4 (IntAct) [PMID 37045861]; NDUFS3 (BioGRID) [PMID 36244648]; NEDD4 (BioGRID) [PMID 19953087]; NEDD4L (BioGRID) [PMID 19380724, 36244648]; NELFE (BioGRID) [PMID 36244648]; NEMF (BioGRID) [PMID 36244648]; NEU1 (BioGRID) [PMID 36244648]; NF1 (BioGRID) [PMID 28205554]; NF2 (BioGRID) [PMID 28205554]; NFATC3 (IntAct) [PMID 24330068]; NFX1 (BioGRID) [PMID 36244648]; NGDN (BioGRID) [PMID 36244648]; NGRN (BioGRID) [PMID 36244648]; NHP2 (BioGRID) [PMID 36244648]; NIFK (BioGRID) [PMID 36244648]; NKAP (BioGRID) [PMID 36244648]; NKAPD1 (BioGRID) [PMID 36244648]; NKRF (BioGRID) [PMID 36244648].
RAF1 interacts with NKTR (BioGRID) [PMID 36244648]; NME1 (BioGRID) [PMID 36244648]; NME4 (BioGRID) [PMID 36244648]; NMNAT1 (BioGRID) [PMID 36244648]; NMT1 (BioGRID) [PMID 36244648]; NOA1 (IntAct) [PMID 37045861]; NOC4L (BioGRID) [PMID 36244648]; NOL10 (BioGRID) [PMID 36244648]; NOL11 (BioGRID) [PMID 36244648]; NOL6 (BioGRID) [PMID 36244648]; NOL7 (BioGRID) [PMID 36244648]; NOL9 (BioGRID) [PMID 36244648]; NOM1 (BioGRID) [PMID 36244648]; NOMO1 (BioGRID) [PMID 36736316]; NOMO2 (BioGRID) [PMID 36736316]; NOMO3 (BioGRID) [PMID 36736316]; NONO (BioGRID) [PMID 34017080, 36244648]; NOP10 (BioGRID) [PMID 36244648]; NOP16 (BioGRID) [PMID 36244648]; NOP2 (BioGRID) [PMID 36244648]; NOP56 (BioGRID) [PMID 36244648]; NOP58 (BioGRID) [PMID 36244648]; NOSIP (BioGRID) [PMID 36244648]; NOSTRIN (BioGRID) [PMID 36244648]; NPAS1 (BioGRID) [PMID 33961781].
RAF1 interacts with NPEPPS (BioGRID) [PMID 36244648]; NPHP4 (IntAct/BioGRID) [PMID 27173435]; NPLOC4 (BioGRID) [PMID 16364241, 36244648]; NPM1 (BioGRID) [PMID 36244648]; NPM3 (IntAct/BioGRID) [PMID 36244648, 37045861]; NQO1 (BioGRID) [PMID 36244648]; NR3C1 (BioGRID) [PMID 11005817]; NRAS (BIND/IntAct/DIP/BioGRID/HPRD) [PMID 7766599, 8876196, 9488663, 10882715, 15705808, 18641128 and 8 more]; NRDE2 (BioGRID) [PMID 36244648]; NRP1 (BioGRID) [PMID 36244648]; NSA2 (BioGRID) [PMID 36244648]; NSDHL (BioGRID) [PMID 36244648]; NSUN2 (IntAct/BioGRID) [PMID 36244648, 37045861]; NTHL1 (BioGRID) [PMID 36244648]; NUBP2 (IntAct/BioGRID) [PMID 31980649]; NUBPL (BioGRID) [PMID 36244648]; NUDCD1 (IntAct) [PMID 29021621]; NUDCD3 (IntAct) [PMID 25036637]; NUDT14 (BIND/IntAct/HPRD) [PMID 12620389]; NUDT16L1 (BioGRID) [PMID 36244648]; NUDT21 (BioGRID) [PMID 36244648]; NUFIP2 (BioGRID) [PMID 36244648]; NUMA1 (BioGRID) [PMID 36244648]; NUMB (BioGRID) [PMID 36244648]; NUP107 (IntAct/BioGRID) [PMID 27173435].
RAF1 interacts with NUP133 (IntAct/BioGRID) [PMID 27173435]; NUP155 (IntAct) [PMID 37045861]; NUP160 (IntAct/BioGRID) [PMID 27173435]; NUP205 (BioGRID) [PMID 36244648]; NUP93 (BioGRID) [PMID 36244648]; NUSAP1 (BioGRID) [PMID 36244648]; NUTM2A (BioGRID) [PMID 36244648]; NXF1 (BioGRID) [PMID 22658674, 36244648]; NXT2 (BioGRID) [PMID 36244648]; OAS3 (BioGRID) [PMID 36244648]; OBSL1 (BioGRID) [PMID 36244648]; OIP5 (BIND/IntAct/BioGRID/HPRD) [PMID 12620389]; OLA1 (BioGRID) [PMID 36244648]; OPALIN (BioGRID) [PMID 33961781]; OSBPL3 (BioGRID) [PMID 36244648]; OSBPL8 (BioGRID) [PMID 36244648]; OTUD4 (BioGRID) [PMID 36244648]; P3H1 (IntAct) [PMID 37045861]; P4HA1 (BioGRID) [PMID 36244648]; P4HB (BioGRID) [PMID 36244648]; PA2G4 (BioGRID) [PMID 36244648]; PABPC1 (BioGRID) [PMID 36244648]; PABPC4 (BioGRID) [PMID 36244648]; PABPN1 (BioGRID) [PMID 36244648]; PACSIN3 (BioGRID) [PMID 16364241, 36244648].
RAF1 interacts with PAK1 (IntAct/BioGRID/HPRD) [PMID 11733498, 17097642]; PAK1IP1 (BioGRID) [PMID 36244648]; PAK2 (IntAct/BioGRID/HPRD) [PMID 15886202, 16837009]; PAK3 (HPRD) [PMID 9234708]; PAQR3 (IntAct/DIP) [PMID 17724343]; PARD3 (BioGRID) [PMID 36244648]; PARD6B (BioGRID) [PMID 36244648]; PARD6G (BioGRID) [PMID 36244648]; PARN (IntAct) [PMID 37045861]; PARP1 (IntAct/BioGRID) [PMID 36244648, 37045861]; PARP12 (BioGRID) [PMID 36244648]; PARP2 (IntAct) [PMID 37045861]; PATL1 (BioGRID) [PMID 36244648]; PAWR (BioGRID) [PMID 36244648]; PAXBP1 (BioGRID) [PMID 36244648]; PBK (BIND/IntAct/HPRD) [PMID 12620389]; PBRM1 (BioGRID) [PMID 36244648]; PC (BioGRID) [PMID 36244648]; PCBD1 (BioGRID) [PMID 36244648]; PCBP1 (BioGRID) [PMID 36244648]; PCBP2 (BioGRID) [PMID 36244648]; PCDH7 (IntAct/BioGRID) [PMID 26496610]; PCDHAC2 (BioGRID) [PMID 36244648]; PCF11 (BioGRID) [PMID 36244648]; PCK2 (BioGRID) [PMID 36244648].
RAF1 interacts with PCM1 (BioGRID) [PMID 36244648]; PCNA (IntAct/BioGRID) [PMID 36244648, 37045861]; PCNP (BioGRID) [PMID 36244648]; PCSK6 (BioGRID) [PMID 36244648]; PDCD11 (BioGRID) [PMID 36244648]; PDCD5 (BioGRID) [PMID 36244648]; PDCD6 (IntAct/BioGRID) [PMID 36244648, 37045861]; PDCD7 (BioGRID) [PMID 36244648]; PDGFRA (BioGRID) [PMID 28205554]; PDGFRB (IntAct/BioGRID) [PMID 2475255, 23397142]; PDHA1 (IntAct/BioGRID) [PMID 36244648, 37045861]; PDHB (IntAct) [PMID 37045861]; PDIA3 (BioGRID) [PMID 36244648]; PDIA5 (BioGRID) [PMID 36244648]; PDLIM2 (IntAct/BioGRID) [PMID 25640309]; PDLIM5 (BioGRID) [PMID 36244648]; PDYN (BIND) [PMID 15705808]; PDZD11 (BioGRID) [PMID 36244648]; PEBP1 (BIND/IntAct/DIP/BioGRID/HPRD) [PMID 10757792, 14654844, 15886202, 17097642, 19103740, 21831839]; PEBP4 (BIND/IntAct/BioGRID) [PMID 15302887, 19197339]; PECR (BioGRID) [PMID 36244648]; PEDS1 (BioGRID) [PMID 36244648]; PEDS1-UBE2V1 (BioGRID) [PMID 36244648]; PEF1 (IntAct) [PMID 37045861]; PEG10 (BioGRID) [PMID 36244648].
RAF1 interacts with PEG3 (BioGRID) [PMID 36244648]; PES1 (BioGRID) [PMID 36244648]; PEX5L (HPRD) [PMID 15302887]; PFDN2 (BioGRID) [PMID 36244648]; PFDN6 (BioGRID) [PMID 36244648]; PFKP (IntAct/BioGRID) [PMID 32707033]; PFN1 (BioGRID) [PMID 36244648]; PGAM5 (BioGRID) [PMID 36244648]; PGK1 (BioGRID) [PMID 36244648]; PGRMC1 (BioGRID) [PMID 36244648]; PGRMC2 (BioGRID) [PMID 36244648]; PHAX (BioGRID) [PMID 35271311, 36244648]; PHB1 (BIND/IntAct/BioGRID/HPRD) [PMID 10523633, 16041367, 24568222, 27025967]; PHB2 (BioGRID) [PMID 36244648]; PHC2 (BioGRID) [PMID 36244648]; PHC3 (BioGRID) [PMID 36244648]; PHF10 (BioGRID) [PMID 36244648]; PHF2 (BioGRID) [PMID 36244648]; PHF21A (BioGRID) [PMID 34709266]; PHF3 (BioGRID) [PMID 36244648]; PHF5A (BioGRID) [PMID 36244648]; PHF6 (BioGRID) [PMID 36244648]; PHGDH (BioGRID) [PMID 36244648]; PHKA2 (BioGRID) [PMID 12620389]; PIGK (BioGRID) [PMID 36244648].
RAF1 interacts with PIK3C2A (BioGRID) [PMID 36244648]; PIK3R1 (BioGRID) [PMID 34017080]; PIMREG (BioGRID) [PMID 36244648]; PIN1 (BIND/IntAct/BioGRID/HPRD) [PMID 15664191, 20179103, 20179161]; PIN4 (BioGRID) [PMID 36244648]; PINX1 (BioGRID) [PMID 36244648]; PIP (BioGRID) [PMID 36244648]; PIPSL (BioGRID) [PMID 36244648]; PKHD1 (BioGRID) [PMID 36244648]; PKM (BIND/IntAct/BioGRID/HPRD) [PMID 12620389, 36244648]; PKP2 (BioGRID) [PMID 36244648]; PLA2G2A (BioGRID) [PMID 36244648]; PLCG1 (HPRD) [PMID 8084603]; PLD1 (BioGRID) [PMID 36244648]; PLD3 (BioGRID) [PMID 36244648]; PLEC (BioGRID) [PMID 36244648]; PLEKHA4 (BioGRID) [PMID 31091453]; PLOD1 (BioGRID) [PMID 36244648]; PLOD2 (BioGRID) [PMID 36244648]; PLRG1 (BioGRID) [PMID 36244648]; PLS3 (BioGRID) [PMID 36244648]; PNPT1 (BioGRID) [PMID 36244648]; POGZ (BioGRID) [PMID 36244648]; POLD1 (IntAct/BioGRID) [PMID 31980649]; POLDIP3 (BioGRID) [PMID 36244648].
RAF1 interacts with POLG2 (BioGRID) [PMID 36244648]; POLR2B (IntAct/BioGRID) [PMID 31980649, 32707033]; POLR2E (IntAct) [PMID 37045861]; POLR2K (BioGRID) [PMID 36244648]; POP1 (BioGRID) [PMID 36244648]; POP5 (BioGRID) [PMID 36244648]; POP7 (BioGRID) [PMID 36244648]; POTEJ (BioGRID) [PMID 36244648]; PPAN (BioGRID) [PMID 36244648]; PPFIA1 (BioGRID) [PMID 36244648]; PPHLN1 (BioGRID) [PMID 36244648]; PPIB (BioGRID) [PMID 36244648]; PPIG (BioGRID) [PMID 36244648]; PPIH (BioGRID) [PMID 36244648]; PPIL1 (BioGRID) [PMID 36244648]; PPIL4 (BioGRID) [PMID 36244648]; PPP1CB (BioGRID) [PMID 36244648]; PPP1CC (BioGRID/HPRD) [PMID 12374792, 36244648]; PPP1R10 (BioGRID) [PMID 36244648]; PPP2CA (IntAct/BioGRID) [PMID 16041367, 16239230]; PPP2CB (IntAct/BioGRID) [PMID 21988832]; PPP2R1A (IntAct/BioGRID) [PMID 16041367, 37045861]; PPP2R2A (BIND/IntAct) [PMID 16041367, 37045861]; PPP2R2B (BIND/BioGRID) [PMID 16041367]; PPP2R2C (BIND) [PMID 16041367].
RAF1 interacts with PPP2R5C (IntAct) [PMID 16239230]; PPP4R3A (IntAct) [PMID 37045861]; PPP6C (BioGRID) [PMID 36244648]; PQBP1 (BioGRID) [PMID 36244648]; PRDX2 (IntAct) [PMID 37045861]; PRDX3 (BioGRID) [PMID 36244648]; PRDX4 (BioGRID) [PMID 36244648]; PRDX5 (BioGRID) [PMID 36244648]; PRDX6 (BioGRID) [PMID 36244648]; PRKAA1 (HPRD) [PMID 11971957]; PRKACA (HPRD) [PMID 11971957]; PRKAR1A (BioGRID) [PMID 16364241]; PRKCA (HPRD) [PMID 8321321]; PRKCD (HPRD) [PMID 11171046]; PRKCE (BioGRID/HPRD) [PMID 11350735]; PRKCI (BioGRID) [PMID 36244648]; PRKCZ (BioGRID/HPRD) [PMID 10620507]; PRKD3 (BioGRID) [PMID 36244648]; PRKG1 (BioGRID/HPRD) [PMID 12237340]; PRKRA (BioGRID) [PMID 36244648]; PRKRIP1 (BioGRID) [PMID 36244648]; PRMT1 (BioGRID) [PMID 36244648]; PRMT9 (IntAct) [PMID 37045861]; PRP4K (BioGRID) [PMID 36244648]; PRPF19 (BioGRID) [PMID 36244648].
RAF1 interacts with PRPF3 (IntAct) [PMID 37045861]; PRPF38A (BioGRID) [PMID 36244648]; PRPF38B (BioGRID) [PMID 36244648]; PRPF39 (IntAct/BioGRID) [PMID 36244648, 37045861]; PRPF40A (BioGRID) [PMID 36244648]; PRPF6 (BioGRID) [PMID 10848612, 36244648]; PRPF8 (BioGRID) [PMID 36244648]; PRR11 (BioGRID) [PMID 36244648]; PRRC2A (BioGRID) [PMID 36244648]; PRRC2B (BioGRID) [PMID 36244648]; PRRC2C (BioGRID) [PMID 36244648]; PSIP1 (BioGRID) [PMID 36244648]; PSMA3 (BioGRID) [PMID 36244648]; PSMA4 (BioGRID) [PMID 36244648]; PSMA5 (BioGRID) [PMID 34831298]; PSMA6 (BioGRID) [PMID 36244648]; PSMA8 (BioGRID) [PMID 36244648]; PSMB6 (BioGRID) [PMID 36244648]; PSMB9 (IntAct/BioGRID) [PMID 30833792]; PSMC4 (BioGRID) [PMID 36244648]; PSMD2 (IntAct) [PMID 25036637]; PSMD3 (IntAct) [PMID 37045861]; PSMD6 (BIND) [PMID 15752761]; PSMG1 (IntAct/BioGRID) [PMID 32707033]; PSPC1 (BioGRID) [PMID 36244648].